ROPIVACAINE
Homo sapiens, DGIdb

Targets (5):
- CYP3A4 (cytochrome P450 family 3 subfamily A member 4): PharmGKB
- G6PD (glucose-6-phosphate dehydrogenase): FDA, PharmGKB
- SCN10A (sodium voltage-gated channel alpha subunit 10): TEND, TTD, TdgClinicalTrial
- SCN5A (sodium voltage-gated channel alpha subunit 5): blocker; GuideToPharmacology
- CYB5R3 (cytochrome b5 reductase 3): PharmGKB
